Organism: Saccharomyces cerevisiae
Source: YeastCyc, ConsensusPathDB

Genes (1):
PNP1

Pathway: purine ribonucleosides degradation to ribose-1-phosphate
